# Tbr1 (T-box brain transcription factor 1) (part 1 of 2)

Organism: Mus musculus
Source: TFLink, small- and large-scale evidence

Targets (4981):
1110004F10Rik, 1700012A03Rik, 1700056E22Rik, 1810024B03Rik, 2010109A12Rik, 2310057M21Rik, 2310061I04Rik, 2410002F23Rik, 2510039O18Rik, 2810408A11Rik, 3110001I22Rik, 4833439L19Rik, 4921504E06Rik, 4930408O17Rik, 4930519P11Rik, 4930555F03Rik, 4930558K02Rik, 4931429L15Rik, 4933406P04Rik, 4933407L21Rik, 4933408J17Rik, 4933427D14Rik, 4933430I17Rik, 5530401A14Rik, 6430548M08Rik,
9030612E09Rik, A630001G21Rik, A630095N17Rik, A730018C14Rik, A730061H03Rik, A930002H24Rik, A930004D18Rik, Aaas, Aagab, Aamdc, Aamp, Aar2, Aars1, Aars2, Aasdhppt, Abca17, Abca3, Abca5, Abca8b, Abcb7, Abcb9, Abcc5, Abcd3, Abcd4, Abhd11,
Abhd12, Abhd14a, Abhd14b, Abhd17a, Abhd18, Abhd2, Abhd4, Abhd5, Abhd6, Abi2, Abi3, Abl1, Ablim1, Abr, Abraxas2, Abtb1, Abtb3, Acaa1a, Acaa2, Acaca, Acad11, Acad9, Acadsb, Acap3, Acat2,
Acbd3, Acbd4, Acbd5, Acbd6, Ache, Acin1, Acly, Aco1, Acot1, Acot13, Acot6, Acot8, Acox1, Acox3, Acp6, Acp7, Acrbp, Acsf3, Acss1, Actg1, Actl11, Actl6a, Actn1, Actr10, Actr3,
Acvr1, Acyp1, Adam15, Adam17, Adam19, Adamts1, Adamts6, Adamtsl1, Adamtsl2, Adamtsl3, Adar, Adat1, Adck2, Adck5, Adcyap1r1, Adgra2, Adgrb2, Adgrd1, Adgrl1, Adgrl2, Adgrl3, Adi1, Adnp, Adora2b, Adpgk,
Adprs, Adrm1, Adss2, Afdn, Aff2, Aff4, Afg1l, Afg2a, Afg3l1, Afg3l2, Afmid, Aftph, Agap2, Agbl5, Agk, Ago1, Ago2, Ago4, Agpat1, Agpat3, Agpat4, Agpat5, Agps, Agrn, Agtpbp1,
Agtr1a, Ahsa1, Ahsa2, AI987944, Aicda, Aida, Aig1, Aimp1, Airim, Ajm1, Ajuba, Ak5, Ak6, Akap1, Akap10, Akap11, Akap7, Akap9, Akirin2, Akr1c19, Akr7a5, Akt1, Akt1s1, Alcam, Aldh5a1,
Aldh9a1, Aldoa, Alg1, Alg8, Alkbh3, Alkbh6, Alms1, Als2, Alyref2, Ambra1, Amd1, Amdhd2, Amer2, Ammecr1l, Amph, Amz1, Anapc1, Anapc13, Anapc15, Anapc16, Anapc4, Anapc5, Ang, Angel1, Ank,
Ank1, Ank2, Ank3, Ankef1, Ankhd1, Ankmy1, Ankrd12, Ankrd13c, Ankrd13d, Ankrd17, Ankrd26, Ankrd29, Ankrd33b, Ankrd39, Ankrd40, Ankrd44, Ankrd46, Ankrd54, Ankrd55, Ankrd9, Anks1b, Ano6, Ano8, Anp32a, Anp32e,
Anxa7, Ap1ar, Ap1g1, Ap1s1, Ap2a1, Ap2a2, Ap2b1, Ap2s1, Ap3d1, Ap3s1, Ap3s2, Ap4b1, Ap4e1, Ap4m1, Ap5b1, Ap5m1, Ap5z1, Apbb1, Apbb2, Apbb3, Apc, Apc2, Api5, Aplp2, Apmap,
App, Appl2, Aptx, Aqr, Arap2, Arb2a, Arcn1, Arel1, Arf1, Arf3, Arf4, Arf5, Arfgap2, Arfgef1, Arfrp1, Arhgap1, Arhgap12, Arhgap18, Arhgap19, Arhgap20, Arhgap21, Arhgap26, Arhgap29, Arhgap39, Arhgap40,
Arhgap44, Arhgef12, Arhgef18, Arhgef26, Arhgef40, Arhgef7, Arid1a, Arid2, Arid3a, Arid4a, Arid4b, Ark2c, Arl1, Arl16, Arl2bp, Arl3, Arl4a, Arl5b, Arl6ip1, Arl6ip4, Arl6ip5, Arl6ip6, Arl8a, Arl8b, Armc1,
Armc10, Armc6, Armc8, Armcx5, Armh3, Arnt, Arpc3, Arpc4, Arpc5, Arpp19, Arpp21, Arrb1, Arrdc3, Arrdc4, Arvcf, Arx, Asap1, Asap2, Asb15, Asb3, Asb8, Ascc1, Ascc3, Asic5, Asns,
Asph, Asphd1, Atad3a, Atat1, Atf2, Atf4, Atf6, Atf6b, Atf7, Atf7ip, Atg10, Atg101, Atg12, Atg13, Atg3, Atg4d, Atg5, Atoh7, Atosa, Atosb, Atox1, Atp11a, Atp13a2, Atp13a3, Atp1a3,
Atp1b2, Atp2b1, Atp2c1, Atp5f1a, Atp5f1c, Atp5f1d, Atp5f1e, Atp5mc1, Atp5mc2, Atp5mc3, Atp5me, Atp5mj, Atp5pb, Atp5pd, Atp6ap1, Atp6v0a1, Atp6v0d1, Atp6v1b2, Atp6v1g2, Atp6v1h, Atp8a1, Atp8b2, Atp9a, Atpaf1, Atpaf2,
Atr, Atraid, Atrip, Atrnl1, Atxn10, Atxn2, Atxn2l, Atxn3, Atxn7, Atxn7l1, Atxn7l2, Aup1, Aurkaip1, Auts2, Axin1, Axin2, AY074887, Azi2, B3galt1, B3galt2, B4galnt1, B4galt5, B4galt6, B4galt7, B9d1,
Babam1, Bacc1, Bace1, Bag1, Bahcc1, Baiap2, Bak1, Banf1, Banp, Batf3, Baz1b, Baz2a, Bbc3, Bbs1, Bbs9, Bbx, BC025920, BC049762, Bcar1, Bcar3, Bcas2, Bcat2, Bccip, Bcdin3d, Bckdha,
Bckdhb, Bckdk, Bcl10, Bcl11a, Bcl11b, Bcl2l1, Bcl3, Bcl6, Bcl7a, Bcl7b, Bcl7c, Bcl9, Bclaf1, Bclaf3, Bcs1l, Bdh2, Bdp1, Begain, Bend6, Best1, Bet1, Bfar, Bglap3, Bhlhe22, Bicc1,
Bicd1, Bicd2, Bicdl1, Bid, Birc6, Bivm, Blmh, Bloc1s6, Bltp1, Bltp3a, Blvrb, Blzf1, Bmal1, Bmi1, Bmp1, Bmpr1b, Bmpr2, Bms1, Bmyc, Bnip2, Bod1, Bod1l, Bok, Bola2, Bora,
Borcs5, Borcs7, Bpgm, Bpifa1, Bpnt1, Bpnt2, Bptf, Braf, Brat1, Brca1, Brd2, Brd4, Brd7, Brd9, Brdt, Brf2, Brk1, Brms1, Brox, Brpf3, Brwd1, Bscl2, Bsdc1, Bst1, Btaf1,
Btbd1, Btbd10, Btbd7, Btbd8, Btbd9, Btg3, Bub3, Bzw1, C030005K15Rik, C1d, C1ql3, C1qtnf4, C1ra, C2, C2cd2l, C730034F03Rik, C8g, Ca2, Caap1, Cab39, Cab39l, Cabp1, Cacfd1, Cacna1c, Cacna1d,
Cacna1g, Cacna1h, Cacna1i, Cacna1s, Cacna2d4, Cacnb4, Cacng2, Cactin, Cacybp, Cad, Cadm1, Cadm2, Cadm3, Cadm4, Cadps, Cage1, Calb1, Calb2, Calcoco1, Cald1, Calm1, Calm2, Calm3, Caly, Camk1g,
Camk2a, Camk2b, Camk2d, Camk2g, Camkk1, Camkmt, Camkv, Caml, Canx, Capn10, Capn2, Capn6, Caprin1, Caps2, Capza1, Capzb, Carhsp1, Carmil3, Casp3, Casp4, Castor2, Casz1, Cat, Catip, Catspere2,
Cbarp, Cbl, Cbll1, Cbln2, Cbln3, Cbx1, Cbx5, Ccar2, Ccdc12, Ccdc126, Ccdc127, Ccdc148, Ccdc149, Ccdc15, Ccdc157, Ccdc158, Ccdc163, Ccdc171, Ccdc177, Ccdc18, Ccdc186, Ccdc188, Ccdc22, Ccdc25, Ccdc28a,
Ccdc28b, Ccdc30, Ccdc34, Ccdc43, Ccdc51, Ccdc57, Ccdc61, Ccdc71, Ccdc77, Ccdc85a, Ccdc85b, Ccdc88a, Ccdc88c, Ccdc90b, Ccdc92, Cckbr, Ccl7, Ccn3, Ccnc, Ccnd2, Ccne2, Ccng2, Ccnh, Ccni, Ccnk,
Ccnt1, Ccny, Ccnyl1, Ccpg1, Ccser1, Ccser2, Cct3, Cct5, Cct6b, Ccz1, Cd151, Cd1d1, Cd200r1, Cd24a, Cd2bp2, Cd320, Cd55, Cdan1, Cdc14a, Cdc14b, Cdc16, Cdc20, Cdc26, Cdc34, Cdc37,
Cdc37l1, Cdc40, Cdc42, Cdc42bpb, Cdc42ep4, Cdc42se1, Cdc42se2, Cdc45, Cdc5l, Cdc73, Cdca2, Cdca5, Cdca7, Cdca7l, Cdh11, Cdh22, Cdh24, Cdip1, Cdipt, Cdiptos, Cdk11b, Cdk12, Cdk13, Cdk16, Cdk18,
Cdk20, Cdk2ap1, Cdk5, Cdk5rap2, Cdk8, Cdkal1, Cdkl1, Cdkl3, Cdkn1a, Cdkn1b, Cdnf, Cdo1, Cdon, Cdr2, Cdt1, Cdv3, Cdyl2, Cebpa, Cebpz, Cebpzos, Cecr2, Celf1, Celf2, Celf3, Celf4,
Celf5, Cemip2, Cenatac, Cenpa, Cenpk, Cenpl, Cenpn, Cenpu, Cenpw, Cenpx, Cep104, Cep120, Cep131, Cep135, Cep164, Cep290, Cep350, Cep55, Cep57, Cep57l1, Cep63, Cep76, Cep78, Cep83, Cep89,
Cep95, Cerkl, Cert1, Cetn2, Cfap20, Cfap20dc, Cfap210, Cfap251, Cfap298, Cfap299, Cfap44, Cfap77, Cfap97, Cfap97d1, Cfdp1, Cgas, Cgn, Champ1, Chchd2, Chchd7, Chd1, Chd1l, Chd2, Chd3, Chd6,
Chd7, Chd9, Chek2, Cherp, Chga, Chgb, Chid1, Chkb, Chmp4b, Chmp5, Chmp7, Chn1, Chordc1, Chpf, Chpf2, Chrdl2, Chrm5, Chrnb2, Chst1, Chst10, Chst15, Chsy3, Chtf8, Chuk, Churc1,
Ciao2b, Ciart, Cib2, Cic, Cilk1, Cinp, Cipc, Cirbp, Cirsr, Cisd1, Cisd2, Cit, Cited1, Cited2, Ciz1, Ckap4, Ckap5, Cks1b, Clasp1, Clasp2, Clcn2, Clcn3, Clcn6, Clcn7, Cldn34a,
Cldnd1, Clec16a, Clip3, Clk4, Cln6, Cln8, Clspn, Clstn1, Clta, Cltb, Cltc, Clybl, Cmas, Cmc2, Cmpk1, Cmss1, Cmtm6, Cmtr1, Cmtr2, Cnbd1, Cnbp, Cnih2, Cnih3, Cnih4, Cnnm1,
Cnnm4, Cnot10, Cnot12, Cnot3, Cnot4, Cnot6l, Cnot7, Cnot8, Cnot9, Cnppd1, Cnr1, Cnst, Cntd1, Cntnap2, Cntrl, Cntrob, Coa3, Coasy, Cobl, Cog4, Cog6, Col19a1, Colgalt1, Commd1, Commd10,
Commd1b, Commd2, Commd5, Commd7, Comt, Comtd1, Cop1, Cope, Copg1, Copg2, Coprs, Cops2, Cops5, Cops6, Cops7a, Cops7b, Cops8, Coq2, Coq3, Coq5, Coq7, Coro1b, Cotl1, Cox10, Cox11,
Cox14, Cox16, Cox20, Cox4i1, Cox5a, Cox5b, Cox5b-ps, Cox7a2, Cox7b, Cpd, Cpe, Cpeb3, Cpeb4, Cplane1, Cpm, Cpne1, Cpne2, Cpne4, Cpne6, Cpsf1, Cpsf2, Cpsf3, Cpsf4, Cpsf6, Cpt1c,
Cracd, Crbn, Creb3, Creb3l2, Creld1, Crem, Crhr2, Crk, Crkl, Crlf2, Crls1, Crmp1, Crot, Crtac1, Cryab, Cryl1, Cryzl1, Csdc2, Cse1l, Csk, Csmd3, Csnk1d, Csnk1e, Csnk1g1, Csnk1g2,
Csnk2a1, Csnk2b, Cspg4, Cspp1, Csrnp2, Csrp2, Cstad, Cstdc2, Cstf2t, Ctdp1, Ctdsp2, Ctdspl, Ctdspl2, Ctnna1, Ctnna3, Ctnnb1, Ctnnd1, Ctns, Ctps1, Ctr9, Ctso, Cttn, Cttnbp2, Ctu1, Cuedc1,
Cul2, Cul3, Cul7, Cuta, Cux2, Cwc22, Cwc25, Cwc27, Cwf19l1, Cwf19l2, Cxcl5, Cxxc1, Cxxc4, Cxxc5, Cyb561d1, Cyb5a, Cyb5b, Cyb5d1, Cyb5d2, Cyb5r4, Cybc1, Cyc1, Cycs, Cyfip1, Cyp1b1,
Cyp20a1, Cyp2d22, Cyp2u1, Cyp39a1, Cyp4f18, Cyp51, Cyp7b1, Cyren, Cyrib, Cys1, Cyth2, Cyth3, Czib, D2hgdh, D430019H16Rik, D7Ertd443e, Daam1, Daam2, Dab1, Dach1, Dact1, Dad1, Dapk1, Dapk3, Dars1,
Daxx, Dazap2, Dbh, Dbn1, Dbndd1, Dbp, Dbr1, Dcaf10, Dcaf11, Dcaf12, Dcaf15, Dcaf5, Dchs1, Dclre1a, Dclre1b, Dcp1a, Dcst1, Dcun1d4, Dcun1d5, Ddah2, Ddhd2, Ddi2, Ddias, Ddit4, Ddit4l,
Ddo, Ddost, Ddr1, Ddrgk1, Ddt, Ddx17, Ddx20, Ddx25, Ddx39a, Ddx39b, Ddx3y, Ddx46, Ddx47, Ddx49, Ddx50, Ddx54, Ddx55, Dedd, Dedd2, Def8, Dennd10, Dennd1a, Dennd2a, Dennd3, Dennd4b,
Dennd5a, Dennd6b, Denr, Derl1, Derl3, Derpc, Desi1, Dffb, Dgat2, Dgcr2, Dgcr6, Dgcr8, Dgkb, Dgki, Dgkz, Dglucy, Dguok, Dhcr7, Dhdds, Dhfr, Dhodh, Dhps, Dhrs1, Dhrs13, Dhx15,
Dhx16, Dhx29, Dhx30, Dhx33, Dhx36, Dhx37, Dhx38, Dhx40, Dhx57, Dhx8, Dhx9, Diaph2, Diaph3, Dicer1, Dido1, Dip2b, Dipk1c, Diras1, Diras2, Disp1, Disp2, Disp3, Dixdc1, Dkk3, Dleu7,
Dlg2, Dlg4, Dlg5, Dlgap2, Dlgap4, Dll1, Dlx1, Dmac2l, Dmap1, Dmd, Dmp1, Dmtf1, Dna2, Dnaaf10, Dnaaf19, Dnaaf4, Dnaaf5, Dnah17, Dnah9, Dnaja3, Dnajb11, Dnajb14, Dnajb2, Dnajb3, Dnajb4,
Dnajb5, Dnajc1, Dnajc10, Dnajc11, Dnajc13, Dnajc19, Dnajc2, Dnajc21, Dnajc24, Dnajc3, Dnajc5, Dnajc6, Dnajc7, Dnase2a, Dnlz, Dnm1, Dnm3, Dnmt1, Dnmt3a, Dnmt3b, Dnttip1, Dnttip2, Doc2a, Dock5, Dohh,
Dok5, Dok6, Dolpp1, Dot1l, Dpagt1, Dpf1, Dph3, Dpm1, Dpm3, Dpp10, Dpp6, Dpp7, Dpy19l4, Dpysl5, Dram1, Draxin, Drc11, Drc2, Drc3, Drg2, Dsn1, Dst, Dstyk, Dtd1, Dtd2,
Dtl, Dtnb, Dtwd2, Dtx1, Dtx2, Dtx4, Dtymk, Dus1l, Dus2, Dusp10, Dusp11, Dusp14, Dusp19, Dusp22, Dusp23, Dusp26, Dusp3, Dusp6, Dusp7, Dut, Dym, Dync1li2, Dync2h1, Dync2li1, Dynll1,
Dynll2, Dynlrb1, Dynlt1, Dyrk1a, Dyrk3, Dysf, Dzank1, E2f3, Eaf1, Eapp, Ebag9, Ebf4, Ebp, Ecd, Ece2, Echdc1, Echdc2, Echs1, Eci2, Ect2, Eda, Edem1, Edem3, Edil3, Edrf1,
Eef1a2, Eef1akmt1, Eef1akmt2, Eef1akmt4, Eef1b2, Eef1d, Eef2, Eef2k, Eeig1, Efcab6, Efcab7, Efna1, Efnb3, Efr3a, Eftud2, Egfl7, Egr1, Ehd1, Ehmt1, Ehmt2, Eid1, Eid2b, Eif1, Eif1ad, Eif1b,
Eif2ak1, Eif2b3, Eif2b4, Eif2b5, Eif2s1, Eif3b, Eif3c, Eif3d, Eif3e, Eif3g, Eif3h, Eif3j1, Eif3k, Eif4a2, Eif4a3, Eif4e, Eif4ebp2, Eif4g1, Eif4g2, Eif4h, Eif5a, Eif5a2, Eif5b, Elac2, Elavl2,
Elavl3, Elavl4, Elf2, Elk1, Elk3, Elmo2, Eloc, Elovl2, Elovl5, Elovl6, Elp4, Elp5, Elp6, Emc1, Emc10, Emc3, Emc6, Emc7, Emc8, Emid1, Eml2, Eml6, Enc1, Enkur, Enpp4,
Entpd6, Entrep2, Ep300, Epb41l1, Epb41l4b, Epc1, Epg5, Epha3, Epha4, Epha5, Ephb1, Ephb3, Ephb6, Epm2aip1, Epn1, Epn2, Epo, Eprs1, Eps15, Erbb3, Ercc3, Ercc6l, Ercc6l2, Erg28, Ergic1,
Erlec1, Erlin1, Erlin2, Errfi1, Esm1, Espn, Esrra, Esrrg, Ess2, Esyt1, Esyt2, Etf1, Ets2, Etv5, Etv6, Ewsr1, Exo5, Exoc2, Exoc3, Exoc4, Exoc5, Exosc1, Exosc3, Exosc4, Exosc5,
Exosc7, Ext1, Ext2, Extl2, Ezr, F10, F7, F8, Fa2h, Faap24, Fadd, Fads1, Fads2, Fahd1, Faim, Fam110b, Fam110d, Fam117a, Fam117b, Fam124a, Fam131a, Fam133b, Fam135a, Fam13b, Fam149b,
Fam161a, Fam168a, Fam168b, Fam169a, Fam171a2, Fam174b, Fam174c, Fam193a, Fam193b, Fam20c, Fam219b, Fam222a, Fam222b, Fam227b, Fam228b, Fam234b, Fam241b, Fam32a, Fam53b, Fam53c, Fam76b, Fam78a, Fam78b, Fam8a1, Fam98b,
Fan1, Fancc, Fancd2, Fanci, Fancl, Fap, Far1, Fars2, Farsb, Fastkd1, Fbf1, Fbl, Fbn2, Fbrsl1, Fbxl13, Fbxl14, Fbxl17, Fbxl5, Fbxl6, Fbxo17, Fbxo22, Fbxo24, Fbxo32, Fbxo46, Fbxo5,
Fbxw5, Fbxw8, Fchsd1, Fcor, Fdxacb1, Fdxr, Fech, Fem1a, Fer1l4, Fez1, Fgd3, Fgd4, Fgd5, Fgf15, Fgf18, Fgf9, Fgfbp1, Fgfr2, Fgfr3, Fggy, Fhad1, Fhip2a, Fhl1, Fhl2, Fibp,
Fig4, Fis1, Fitm2, Fkbp10, Fkbp14, Fkbp1a, Fkbp1b, Fkbp8, Flii, Flnb, Flot1, Flrt2, Flrt3, Flvcr1, Flywch1, Flywch2, Fmc1, Fmnl3, Fnbp1l, Fndc1, Fndc3a, Fndc3b, Fndc7, Fndc9, Fnip2,
Fnta, Fntb, Focad, Fos, Fosl1, Fosl2, Foxj2, Foxj3, Foxk1, Foxn3, Foxp1, Foxp2, Fpgt, Fra10ac1, Frat1, Frat2, Frg2f1, Frmd4a, Frmd5, Frs3, Fry, Fryl, Fsd1l, Fth1, Ftl1,
Ftsj1, Fubp3, Fundc2, Furin, Fut10, Fut9, Fxn, Fxr2, Fxyd6, Fyn, Fyttd1, Fzd1, Fzd2, Fzd7, Fzr1, G3bp1, G3bp2, Gaa, Gab3, Gabarap, Gabarapl2, Gabbr1, Gabbr2, Gabpb1, Gabra2,
Gabra5, Gabrb3, Gabrg2, Gadd45b, Gadd45g, Galk2, Galnt13, Galnt15, Galntl6, Ganab, Ganc, Gap43, Gapdh, Garem1, Garre1, Gars1, Gart, Gas2l1, Gas7, Gask1a, Gata3un, Gata4, Gatad2a, Gatad2b, Gatc,
Gatm, Gbe1, Gbp5, Gbp7, Gcc2, Gck, Gclc, Gclm, Gcn1, Gdap1, Gde1, Gdf10, Gdi1, Gdi2, Gemin5, Gemin6, Gen1, Get1, Gfm1, Gfm2, Gfod1, Gfra1, Gfra2, Gfus, Ggct,
Ggh, Ggn, Ggnbp1, Ggnbp2, Ggps1, Ggt7, Ghitm, Gid4, Gin1, Ginm1, Gins1, Gins4, Gipc1, Gipc2, Gjc1, Glcci1, Glis2, Glmn, Glod4, Glt28d2, Glt6d2, Gm10190, Gm10645, Gm10778, Gm10941,
Gm11214, Gm13274, Gm13283, Gm20390, Gm20422, Gm20518, Gm20532, Gm21981, Gm21992, Gm26938, Gm26965, Gm27021, Gm27029, Gm28036, Gm28043, Gm28047, Gm29427, Gm3625, Gm37240, Gm3739, Gm42878, Gm43552, Gm44503, Gm5113, Gm5447,
Gm5464, Gm5475, Gm7008, Gm8281, Gm9958, Gmcl1, Gmeb2, Gmfb, Gmfg, Gmppa, Gnai2, Gnal, Gnb1l, Gnb2, Gne, Gng12, Gng4, Gng5, Gngt2, Gnl3l, Gnpat, Gnpda2, Gnpnat1, Gnptab, Golga3,
Golga7, Golm2, Golph3, Gorab, Gorasp2, Gosr1, Gosr2, Got2, Gpaa1, Gpalpp1, Gpank1, Gpatch4, Gpatch8, Gpbp1l1, Gpc6, Gpd1l, Gpd2, Gphn, Gpi1, Gpm6a, Gpm6b, Gpr108, Gpr12, Gpr155, Gpr160,
Gpr176, Gpr19, Gpr26, Gpr45, Gpr63, Gpr75, Gpr85, Gprasp1, Gprasp2, Gprin1, Gps1, Gpsm2, Gpx4, Gpx8, Gramd1b, Gramd4, Grcc10, Gria1, Gria2, Grid1, Grid2ip, Grik2, Grik4, Grin2a, Grin2b,
Grip1, Grip2, Grk2, Grk4, Grk6, Grm1, Grm7, Grm8, Grp, Grsf1, Grwd1, Gse1, Gsk3b, Gspt1, Gstm1, Gstm6, Gstm7, Gstp1, Gstz1, Gtf2b, Gtf2e2, Gtf2f2, Gtf2h1, Gtf2h4, Gtf2i,
Gtf2ird1, Gtf3c5, Gtf3c6, Gtpbp1, Gtpbp10, Gtpbp3, Gucd1, Gucy1a1, Gucy1a2, Gucy1b2, Guk1, Gys1, Gzf1, H13, H2ac18, H2ac20, H2az1, H2az2, H2bc14, H2bc18, H2bc21, H2bc4, H3-3a, H3c1, H3c2,
H4c1, Hacd3, Hadha, Hadhb, Hagh, Haghl, Harbi1, Haspin, Haus2, Haus4, Haus5, Hcfc1, Hcfc2, Hcn3, Hdac1, Hdac5, Hdac7, Hdac9, Hddc3, Hdgfl2, Hdhd2, Hdhd5, Hdlbp, Heatr6, Hectd2,
Hectd3, Helq, Hemk1, Hepacam2, Herc1, Herc3, Herc4, Herpud2, Hes6, Hexd, Hexim1, Hexim2, Hfe, Hfm1, Hgh1, Hgs, Hhat, Hibadh, Hif1an, Hinfp, Hint2, Hip1, Hipk1, Hipk3, Hira,
Hivep3, Hk1, Hlcs, Hlf, Hmbox1, Hmgb1, Hmgcl, Hmgcr, Hmgcs1, Hmgn2, Hmgn3, Hmgxb4, Hmox1, Hmox2, Hnrnpa0, Hnrnpa1, Hnrnpa3, Hnrnpc, Hnrnpd, Hnrnph1, Hnrnpl, Hnrnpll, Hnrnpr, Hnrnpu, Hoga1,
Homer1, Homer2, Homer3, Homez, Hook1, Hook2, Hoxa7, Hp1bp3, Hpcal4, Hps3, Hps5, Hras, Hrob, Hs3st1, Hs6st1, Hs6st3, Hscb, Hsd17b12, Hsd17b7, Hsf2bp, Hsp90ab1, Hsp90b1, Hspa13, Hspa14, Hspa2,
Hspa4, Hspa8, Hspb2, Htra2, Hunk, Hus1, Huwe1, Hyal2, Hycc1, Hycc2, Hydin, Hyls1, Hyou1, Hypk, Ibtk, Ice1, Icmt, Id4, Idh1, Idh2, Idh3g, Ido1, Ido2, Ids, Ier3ip1,
Ifi30, Ifit2, Ifngr1, Ifrd1, Ifrd2, Ift22, Ift25, Ift27, Ift38, Ift46, Ift52, Ift56, Ift81, Ift88, Igf1, Igfbp2, Igfbp4, Ighmbp2, Igsf11, Igsf21, Igsf9, Ik, Ikzf4, Ikzf5, Il10rb,
Il12a, Il16, Il1r2, Il1rapl2, Il3ra, Il6, Ilf2, Ilf3, Ilk, Ilrun, Immp1l, Immp2l, Immt, Impdh1, Inafm2, Inava, Inca1, Ing2, Ing3, Ing4, Ing5, Inka1, Ino80, Ino80c, Inpp4b,
Inpp5b, Inpp5f, Ints1, Ints10, Ints2, Ints3, Ints5, Ints6, Ints9, Intu, Ip6k1, Ipmk, Ipo13, Ipo7, Ipo8, Iqcc, Iqcg, Iqch, Iqgap1, Iqsec1, Irak1, Ireb2, Irf2bp1, Irf2bpl, Irf6,
Irf9, Irgq, Irs2, Irx1, Isca1, Isca2, Iscu, Isg20l2, Islr2, Isoc1, Ist1, Isy1, Isyna1, Itga2b, Itgb1bp1, Itgb3bp, Itgbl1, Itpa, Itpk1, Itprip, Itpripl1, Itsn1, Itsn2, Ivd, Iws1,
Izumo4, Jade1, Jade3, Jarid2, Jazf1, Jkamp, Jmjd1c, Jmjd4, Josd2, Jun, Jup, Kalrn, Kansl2, Kansl3, Kat14, Kat2a, Kat5, Kat6a, Kat7, Kat8, Katnbl1, Kazald1, Kbtbd11, Kbtbd12, Kbtbd3,
Kbtbd4, Kbtbd6, Kbtbd7, Kcna2, Kcna6, Kcnab2, Kcnb2, Kcnc1, Kcnc3, Kcnc4, Kcnd2, Kcnd3, Kcng1, Kcnh1, Kcnh2, Kcnh7, Kcnip2, Kcnip3, Kcnip4, Kcnj15, Kcnj3, Kcnj4, Kcnk15, Kcnmb4, Kcnn2,
Kcnq2, Kcns2, Kcnu1, Kctd1, Kctd10, Kctd12, Kctd15, Kctd2, Kctd21, Kctd3, Kctd5, Kctd6, Kctd7, Kctd9, Kdelr1, Kdelr2, Kdg4, Kdm1a, Kdm1b, Kdm3b, Kdm4b, Kdm5b, Kdm5c, Kdm7a, Kdsr,
Khdrbs2, Khnyn, Kiaa0100, Kiaa0895, Kidins220, Kif15, Kif1b, Kif1c, Kif20b, Kif21b, Kif24, Kif26a, Kif3c, Kif5c, Kif9, Kin, Kirrel1, Kirrel2, Kitl, Kiz, Klc2, Klc3, Klf11, Klf13, Klf15,
Klf16, Klf4, Klhdc10, Klhdc2, Klhdc3, Klhdc4, Klhdc8b, Klhdc9, Klhl11, Klhl17, Klhl18, Klhl2, Klhl24, Klhl28, Klhl29, Klhl35, Klhl36, Klhl7, Klhl8, Klrd1, Kmt2a, Kmt2b, Kmt5a, Kmt5b, Kmt5c,
Knl1, Knstrn, Kntc1, Kpna3, Kpna6, Kpnb1, Kptn, Kras, Krt77, Krtap4-7, Ktn1, Kxd1, L2hgdh, L3hypdh, L3mbtl2, Lamc1, Lamp1, Lamtor1, Lamtor2, Lamtor4, Lao1, Large1, Larp1b, Larp4, Larp6,
Larp7, Lars1, Lars2, Lasp1, Lca5, Lce1d, Lcp2, Ldah, Ldb2, Lemd1, Lemd3, Leng8, Lgals3, Lgalsl, Lgi1, Lhfpl2, Lhpp, Lhx2, Lig3, Lig4, Limk1, Limk2, Lin7a, Lin7c, Lin9,
Lix1, Llgl1, Lman1, Lmf2, Lmnb2, Lmo3, Lmo4, Lmo7, Lmtk2, Lmtk3, Lnpep, Lnpk, Lnx2, Loxhd1, Lpcat1, Lpin1, Lpl, Lpp, Lratd1, Lrba, Lrch4, Lrfn2, Lrfn5, Lrig1, Lrig2,
Lrig3, Lrp1, Lrp11, Lrp12, Lrp3, Lrp8, Lrr1, Lrrc1, Lrrc10, Lrrc24, Lrrc27, Lrrc28, Lrrc3, Lrrc42, Lrrc45, Lrrc46, Lrrc4b, Lrrc56, Lrrc57, Lrrc59, Lrrc66, Lrrc7, Lrrc73, Lrrc75a, Lrrc8c,
Lrrcc1, Lrrfip1, Lrrfip2, Lrriq1, Lrriq3, Lrrn1, Lrrn2, Lrrn3, Lrrtm3, Lrsam1, Lrtm2, Lsg1, Lsm12, Lsm2, Lsm5, Lsm7, Lsmem1, Lta4h, Ltn1, Luc7l, Luc7l2, Luc7l3, Luzp2, Ly6g6e, Lyar,
Lypla2, Lyrm4, Lyrm7, Lyrm9, Lyset, Lyzl6, Lzic, Lztfl1, Lzts2, M6pr, Maco1, Macrod2, Mad2l2, Madd, Maf1, Mafb, Mafg, Mageb3, Magee1, Magel2, Magi1, Magi2, Magoh, Maip1, Mal2,
Malsu1, Malt1, Mamdc4, Maml3, Mamld1, Man1a, Man1a2, Man1c1, Man2a2, Man2b1, Man2b2, Manbal, Map1lc3a, Map2, Map2k2, Map2k5, Map2k6, Map3k11, Map3k12, Map3k14, Map3k4, Map3k5, Map4k3, Map7, Map7d1,
Map9, Mapk1, Mapk1ip1l, Mapk3, Mapk6, Mapk8, Mapk8ip2, Mapk9, Mapkap1, Mapkapk2, Mapkapk5, Mapkbp1, Marchf4, Marchf6, Marchf8, Marchf9, Marcks, Marveld1, Maskbp3, Mast1, Mast2, Mast4, Mastl, Matcap1, Matr3,
Mb21d2, Mbip, Mblac1, Mblac2, Mbnl1, Mbtd1, Mc5r, Mcc, Mccc1, Mcee, Mcf2l, Mcl1, Mcm10, Mcm3ap, Mcm7, Mcoln1, Mcph1, Mcrs1, Mdc1, Mdga1, Mdga2, Mdh1, Mdm2, Mdm4, Mdn1,
Mdp1, Me2, Me3, Mea1, Meak7, Med10, Med13, Med13l, Med14, Med17, Med19, Med21, Med22, Med24, Med27, Med31, Med6, Med9, Mef2a, Mef2c, Mef2d, Megf8, Mei4, Meig1, Meis2,
Mepce, Mest, Metap1, Metap1d, Metap2, Metrn, Mettl1, Mettl13, Mettl14, Mettl18, Mettl21e, Mettl24, Mettl25b, Mettl26, Mettl3, Mettl4, Mettl5, Mettl6, Mettl9, Mex3a, Mex3b, Mfap1a, Mfap1b, Mfap3, Mfap3l,
Mff, Mfhas1, Mfn2, Mfsd1, Mfsd11, Mfsd8, Mga, Mgat3, Mgat4b, Mgat4c, Mgat5, Mia2, Mia3, Micall2, Mid1, Mief2, Mims2, Mindy1, Mindy2, Mink1, Mios, Misp3, Mitd1, Mkks, Mknk2,
Mkrn1, Mkrn2, Mkrn3, Mks1, Mlec, Mlf2, Mlh1, Mlip, Mllt10, Mllt11, Mllt6, Mmab, Mmachc, Mmadhc, Mmd2, Mmgt2, Mmp11, Mmp16, Mms19, Mnat1, Mns1, Mnt, Moap1, Mob1b, Mob3a,
Mob4, Mocs2, Mocs3, Mogs, Mok, Mon1a, Mon1b, Morc2a, Morf4l2, Morn1, Morn4, Mpdz, Mphosph10, Mphosph8, Mplkip, Mpnd, Mpp3, Mprip, Mpv17, Mpv17l2, Mpzl1, Mre11a, Mrfap1, Mrgbp, Mrm1,
Mrm3, Mrnip, Mroh5, Mrpl1, Mrpl10, Mrpl11, Mrpl12, Mrpl13, Mrpl15, Mrpl16, Mrpl17, Mrpl18, Mrpl2, Mrpl20, Mrpl21, Mrpl3, Mrpl30, Mrpl33, Mrpl39, Mrpl40, Mrpl41, Mrpl42, Mrpl44, Mrpl46, Mrpl47,
Mrpl48, Mrpl53, Mrpl55, Mrpl58, Mrpl9, Mrps11, Mrps15, Mrps16, Mrps17, Mrps18a, Mrps18b, Mrps18c, Mrps21, Mrps22, Mrps24, Mrps27, Mrps31, Mrrf, Mrto4, Msh3, Msi1, Msi2, Msl3, Msmo1, Mta2
